Relations of Homo sapiens ESRRB in curated interaction databases, through Pathway Commons

ESRRB interacts with ACSL3 (BioGRID) [PMID 24189400]; ANXA2 (BioGRID) [PMID 24189400]; ATAD3A (BioGRID) [PMID 24189400]; ATP1A1 (BioGRID) [PMID 24189400]; ATP2A2 (BioGRID) [PMID 24189400]; ATP2A3 (BioGRID) [PMID 24189400]; ATP5F1A (BioGRID) [PMID 24189400]; ATP5F1C (BioGRID) [PMID 24189400]; CANX (BioGRID) [PMID 24189400]; CCL8 (IntAct) [PMID 33179750]; CDC37 (BioGRID) [PMID 24189400]; DHCR7 (BioGRID) [PMID 24189400]; DNAJA1 (BioGRID) [PMID 24189400]; DNAJA2 (BioGRID) [PMID 24189400]; DNAJB2 (BioGRID) [PMID 24189400]; DNAJB6 (BioGRID) [PMID 24189400]; DNAJB8 (BioGRID) [PMID 24189400]; DNAJC10 (BioGRID) [PMID 24189400]; EEF1A1 (BioGRID) [PMID 24189400]; EEF1A2 (BioGRID) [PMID 24189400]; EGFR (BioGRID) [PMID 24189400]; ERBB2 (BioGRID) [PMID 24189400]; ERRFI1 (BioGRID) [PMID 24189400]; ESR1 (IntAct) [PMID 19755138]; ESR2 (BioGRID) [PMID 29509190].
ESRRB interacts with ESRRA (BioGRID) [PMID 33961781]; ESRRG (IntAct/BioGRID) [PMID 32296183, 33961781]; FHIP1B (IntAct) [PMID 34882091]; FHIP2A (IntAct) [PMID 34882091]; GAPDH (BioGRID) [PMID 24189400]; GFAP (BioGRID) [PMID 24189400]; GNB1 (BioGRID) [PMID 24189400]; GNB2 (BioGRID) [PMID 24189400]; GNB3 (BioGRID) [PMID 24189400]; GNB4 (BioGRID) [PMID 24189400]; GRB2 (BioGRID) [PMID 24189400]; HACD3 (BioGRID) [PMID 24189400]; HIF1A (BioGRID) [PMID 18509053]; HNRNPF (BioGRID) [PMID 24189400]; HNRNPH1 (BioGRID) [PMID 24189400]; HNRNPH2 (BioGRID) [PMID 24189400]; HOXA3 (BioGRID) [PMID 24189400]; HSP90AA1 (BioGRID) [PMID 24189400, 26517842]; HSP90AB1 (BioGRID) [PMID 24189400, 26517842]; HSPA1A (BioGRID) [PMID 24189400]; HSPA1B (BioGRID) [PMID 24189400]; HSPA5 (BioGRID) [PMID 24189400]; HSPA7 (BioGRID) [PMID 24189400]; HSPA8 (BioGRID) [PMID 24189400]; HSPA9 (BioGRID) [PMID 24189400].
ESRRB interacts with HSPD1 (BioGRID) [PMID 24189400]; IFNA5 (IntAct) [PMID 33179750]; IL12B (IntAct) [PMID 33179750]; IL17A (IntAct) [PMID 33179750]; IL31 (IntAct) [PMID 33179750]; KDELR2 (BioGRID) [PMID 24189400]; LRPPRC (BioGRID) [PMID 24189400]; MGST1 (BioGRID) [PMID 24189400]; NCOA2 (BioGRID/HPRD) [PMID 10598588]; NCOA3 (BioGRID/HPRD) [PMID 10598588]; NDUFA4 (BioGRID) [PMID 24189400]; NFE2L2 (IntAct) [PMID 17920186]; NRIP1 (BioGRID) [PMID 16439465]; OR11G2 (BioGRID) [PMID 33961781]; PHB1 (BioGRID) [PMID 24189400]; PHB2 (BioGRID) [PMID 24189400]; PKDREJ (BioGRID) [PMID 24189400]; PKP2 (BioGRID) [PMID 24189400]; PPP2CA (BioGRID) [PMID 24189400]; PPP2CB (BioGRID) [PMID 24189400]; PPP2R1A (BioGRID) [PMID 24189400]; PRKN (BioGRID) [PMID 21177257]; RAD54L2 (BioGRID) [PMID 33961781]; RPL23 (BioGRID) [PMID 24189400]; RPS14 (BioGRID) [PMID 24189400].
ESRRB interacts with RPS16 (BioGRID) [PMID 24189400]; RPS2 (BioGRID) [PMID 24189400]; RPS27 (BioGRID) [PMID 24189400]; RPS27A (BioGRID) [PMID 24189400]; RPS27L (BioGRID) [PMID 24189400]; RPS3 (BioGRID) [PMID 24189400]; S100A14 (BioGRID) [PMID 24189400]; S100A16 (BioGRID) [PMID 24189400]; SEC61A1 (BioGRID) [PMID 24189400]; SERPINB4 (BioGRID) [PMID 33961781]; SGPL1 (BioGRID) [PMID 24189400]; SLC25A1 (BioGRID) [PMID 24189400]; SLC25A3 (BioGRID) [PMID 24189400]; SLC25A5 (BioGRID) [PMID 24189400]; SLC25A6 (BioGRID) [PMID 24189400]; SLC39A7 (BioGRID) [PMID 24189400]; SLC3A2 (BioGRID) [PMID 24189400]; SLIRP (BioGRID) [PMID 24189400]; SP1 (BioGRID) [PMID 16439465]; SPTBN4 (BioGRID) [PMID 24189400]; SSR1 (BioGRID) [PMID 24189400]; STAU1 (BioGRID) [PMID 36232890]; TFRC (BioGRID) [PMID 24189400]; THEM6 (BioGRID) [PMID 24189400]; TIMM21 (BioGRID) [PMID 24189400].
ESRRB interacts with TIMM50 (BioGRID) [PMID 24189400]; TMEM33 (BioGRID) [PMID 24189400]; TNFAIP2 (BioGRID) [PMID 24189400]; TNFSF14 (IntAct) [PMID 33179750]; TUBA1B (BioGRID) [PMID 24189400]; TUBA1C (BioGRID) [PMID 24189400]; TUBB (BioGRID) [PMID 24189400]; TUFM (BioGRID) [PMID 24189400]; UBASH3B (BioGRID) [PMID 24189400]; VAPA (BioGRID) [PMID 24189400]; VAPB (BioGRID) [PMID 24189400]; YWHAQ (BioGRID) [PMID 24189400].